# ABC-type iron-sulfur cluster transporter activity (GO:0140481)

Organism: Mus musculus
Source: miEAA, GO Annotations indirect mature

microRNAs (1):
- mmu-miR-509-5p
